Organism: Caenorhabditis elegans
Source: WormBase anatomy annotations

Genes expressed here (3):
- lin-26 (Transcription factor lin-26): WBPaper00003169
- cye-1 (G1/S-specific cyclin-E): WBPaper00029347
- cki-1 (Cyclin-dependent kinase inhibitor 1): WBPaper00029347

Structure: Z4.pa
post-embryonic cell of pedigree Z4.pa
Identifier: WBbt:0007790
Parent terms: is a post-embryonic cell
